# positive regulation of fibrinolysis

Organism: Macaca mulatta
Source: Gene Ontology annotations
Aspect: biological process
Evidence codes: IBA biological aspect of ancestor; IEA electronic annotation

Any process that activates, maintains or increases the frequency, rate or extent of fibrinolysis, an ongoing process that solubilizes fibrin, resulting in the removal of small blood clots.

Genes annotated directly (3):
- KLKB1 (kallikrein B1): involved in, IBA; IEA
- F11 (coagulation factor XI): involved in, IBA; IEA
- F12 (coagulation factor XII): involved in, IEA

Identifier: GO:0051919
Synonyms: up regulation of fibrinolysis; up-regulation of fibrinolysis; upregulation of fibrinolysis
Parent terms: is a negative regulation of blood coagulation; is a positive regulation of biological process; is a regulation of fibrinolysis
Regulates: positively regulates fibrinolysis
